GO term: hippo signaling
Species: Canis lupus familiaris
Database: Gene Ontology annotations
Description: An intracellular signaling cascade that starts with the activation of hippo (STK4/MST1 and STK3/MST2 in mammals and hpo kinase in Drosophila). Hippo then phosphorylates LATS1/2, which in turn phosphoylates the transcriptional co-activator YAP1 (yki in Drosophila), leading to its cytosolic retention and/or degradation.
Identifier: GO:0035329
Synonyms: hippo signal transduction; hippo signaling pathway
Parent terms: is a intracellular signal transduction
Aspect: biological process
Evidence codes: IBA biological aspect of ancestor; IEA electronic annotation; IMP mutant phenotype

Genes annotated directly (1):
- AMOTL2 (angiomotin like 2): acts upstream of or within, IMP PMID:21205866 | involved in, IBA; IEA

Genes annotated directly: involved in, IEA (6):
AMOTL1, NF2, STK4, TEAD1, WWC1, YAP1

Genes annotated directly: involved in, IEA; IBA (4):
SAV1, TEAD2, TEAD3, TEAD4

Genes annotated directly: involved in, IBA; IEA (7):
- LATS2 (large tumor suppressor kinase 2)
- STK3 (serine/threonine kinase 3)
- MOB1B (MOB kinase activator 1B)
- AMOT (angiomotin)
- LATS1 (large tumor suppressor kinase 1)
- MOB1A (MOB kinase activator 1A)
- WWTR1 (WW domain containing transcription regulator 1)
